Organism: Homo sapiens
Source: DisGeNET, curated associations
Class: Disease or Syndrome

Associated genes (5):
- APOE (apolipoprotein E): score 0.30; CTD; 1 papers
- CXCL9 (C-X-C motif chemokine ligand 9): score 0.30; CTD; 1 papers
- TNFRSF11B (TNF receptor superfamily member 11b): score 0.30; CTD; 1 papers
- CLEC11A (C-type lectin domain containing 11A): score 0.30; CTD; 1 papers
- SPP1 (secreted phosphoprotein 1): score 0.30; CTD; 1 papers

Disease: Internal Carotid Artery Stenosis
UMLS: C0340569
